Organism: Caenorhabditis elegans
Source: GTRD 18.06 (part 2 of 2)
Method: at least one ChIP-seq meta-cluster of the factor in the promoter, -1000 to +100 bp from the transcription start site

Bound genes, continued:
klc-1 kle-2 klp-11 klp-13 klp-15 klp-18 klp-19 knl-1 knl-3 krr-1 kup-1 kvs-3 lact-9 larp-1 larp-5 lbp-4 lcmt-1 ldh-1 ldp-1 lec-1 lec-4 lelo-4 lem-2 lem-3 lem-4
let-391 let-607 let-630 let-70 let-858 lev-9 lgg-1 lgg-2 lgmn-1 lhgd-1 lias-1 lido-7 lig-4 lin-15B lin-23 lin-28 lin-35 lin-36 lin-38 lin-39 lin-40 lin-45 lin-46 lin-49 lin-5
lin-53 lin-54 lin-59 lin-61 lin-66 lin-7 lin-9 linc-108 linc-118 linc-126 linc-133 linc-143 linc-149 linc-153 linc-2 linc-22 linc-27 linc-33 linc-43 linc-48 linc-54 linc-60 linc-73 linc-78 linc-8
linc-81 linc-82 linc-91 linc-92 lir-3 lis-1 LLC1.120 lmd-2 lmd-3 lmtr-3 lnp-1 lpd-2 lpd-3 lpd-6 lpd-7 lpd-9 lrk-1 lron-10 lron-8 lrpr-1 lsm-1 lst-5 lst-6 lsy-13 ltd-1
luc-7L3 M01E5.t1 M01F1.4 M01F1.9 M01G5.1 M02B7.2 M02E1.1 M02F4.t1 M02F4.t2 M03C11.3 M106.6 M110.3 M117.11 M117.12 M163.12 M163.13 M163.15 M163.19 M28.13 M57.t1 M6.10 M60.4 M7.15 M70.5 M88.10
maa-1 mab-5 madd-3 madf-10 madf-11 madf-8 madf-9 mafr-1 mak-2 malt-1 manf-1 mans-1 mans-3 marb-1 mars-1 mask-1 math-33 mau-2 mbf-1 mbk-1 mbk-2 mboa-7 mccc-1 mcd-1 mcm-10
mcm-2 mcm-3AP mcm-4 mcm-7 mcrs-1 mcu-1 mdf-2 mdh-2 mdt-1.2 mdt-18 mdt-19 mdt-22 mdt-26 mdt-6 mdt-8 mdt-9 mec-6 mecr-1 mei-1 meic-1 mekk-3 mel-26 mel-46 melo-1 melo-2
mes-2 mes-6 mesp-1 met-1 metl-1 metl-2 mev-1 mex-1 mff-2 mfsd-13.1 mgrn-1 mib-1 mics-1 micu-1 micu-3 mif-3 mif-4 mig-22 mig-38 mig-5 miga-1 mir-1831 mir-2 mir-2213 mir-2214
mir-229 mir-241 mir-253 mir-353 mir-354 mir-392 mir-4929 mir-4936 mir-51 mir-52 mir-53 mir-54 mir-55 mir-5549 mir-5551 mir-5595 mir-56 mir-58.1 mir-64 mir-65 mir-66 mir-73 mir-74 mir-80 mir-8186.2
mir-90 misc-1 mix-1 miz-1 mlc-1 mlc-5 mlcd-1 mlk-1 mma-1 mmad-1 moag-4 mog-3 mog-4 mogs-1 mom-1 mpdu-1 mppb-1 mpz-5 mrck-1 mre-11 mrg-1 mrp-2 mrpl-1 mrpl-12 mrpl-15
mrpl-17 mrpl-18 mrpl-23 mrpl-28 mrpl-35 mrpl-37 mrpl-39 mrpl-40 mrpl-45 mrpl-47 mrpl-49 mrpl-55 mrpl-58 mrpl-9 mrpr-1 mrps-16 mrps-17 mrps-21 mrps-24 mrps-25 mrps-28 mrps-31 mrps-35 mrps-7 mrt-2
mtcu-2 mtm-3 mtm-5 mtm-9 mtrf-1L mtss-1 mtx-1 mup-2 myrf-1 myrf-2 mys-1 nac-1 nac-3 nap-1 nars-1 nas-10 nasp-2 natb-1 natc-1 nath-10 nbet-1 ncs-2 ndab-1 ndab-2 ndc-80
ndk-1 ndrr-2 ndua-1 ndua-2 ndua-5 ndua-8 ndub-8 nduc-2 nduf-11 nduf-2.2 nduf-6 nduf-7 nduf-9 ndus-8 nduv-3 ndx-6 nefr-1 nep-26 nfi-1 nfx-1 nfyc-1 ngat-1 nhl-2 nhr-1 nhr-105
nhr-119 nhr-135 nhr-142 nhr-228 nhr-255 nhr-256 nhr-3 nhr-32 nhr-34 nhr-35 nhr-42 nhr-47 nhr-48 nhr-49 nhr-50 nhr-56 nhr-57 nhr-65 nhr-66 nhr-68 nhr-7 nhr-78 nhr-87 nhr-97 nifk-1
nkb-3 nlp-28 nlp-31 nlp-34 nmad-1 nmat-2 nog-1 nol-10 nol-14 nol-53 nol-56 nol-58 nola-3 nos-3 nosr-1 npp-12 npp-13 npp-14 npp-16 npp-18 npp-19 npp-2 npp-20 npp-22 npp-23
npp-3 npp-6 npp-7 npp-8 npr-23 nra-2 nrd-1 nrde-2 nrde-4 nrsn-1 nse-4 nsf-1 nspc-17 nspe-8 nsph-1.2 nstp-10 nsun-1 nsun-5 ntl-11 ntl-2.1 nuaf-1 nucb-1 num-1 nuo-1 nuo-2
nurf-1 nxf-1 nxt-1 oga-1 ogt-1 orc-1 orc-5 osgn-1 osm-11 ost-1 ostf-4 otub-2 paa-1 pab-1 pab-2 pabp-2 pafo-1 pah-1 pak-2 panl-2 panl-3 pap-1 paqr-1 par-2 par-5
pas-1 pas-3 pas-4 pash-1 patr-1 pbo-6 pbrm-1 pbs-1 pbs-2 pbs-3 pbs-7 pcaf-1 pcf-11 pck-2 pcmd-1 pcn-1 pcrg-1 pde-12 pde-6 pdhb-1 pdhk-2 pdi-3 pdi-6 pdp-1 pdr-1
pdtf-1 peb-1 pek-1 pen-2 penr-1 perm-3 pfd-1 pfd-3 pfd-4 pfd-5 pfd-6 pfs-2 pghm-1 pha-2 phaf-1 phb-1 phb-2 phf-10 phf-14 phf-34 phip-1 phka-1 phm-2 pho-11 picd-1
pifk-1A pig-1 pigb-1 pigm-1 piit-1 pinn-1 pir-2 pisy-1 pix-1 pkc-3 pkg-2 pkhm-2 plc-4 pld-1 plp-2 plrg-1 pmlr-1 pms-2 pnpt-1 pola-1 pold-1 pole-1 pole-4 polh-1 polq-1
popl-1 ppcd-1 ppfr-1 ppgn-1 pph-4.1 pph-4.2 pph-5 ppk-3 ppm-1.A ppm-1.G ppm-2 pptr-2 pqbp-1.1 pqbp-1.2 pqn-20 pqn-21 pqn-41 pqn-42 pqn-51 pqn-59 pqn-70 pqn-80 pqn-87 praf-3 prcc-1
prel-3 pri-2 pro-3 prp-18 prp-19 prp-40 prp-8 prpf-4 prx-19 psf-1 psf-2 ptpn-22 ptr-24 ptrn-1 puf-9 pus-1 R01B10.7 R01E6.19 R01H2.8 R01H5.2 R01H5.t1 R02D3.8 R03G5.6 R03G8.4 R04B5.5
R04D3.t2 R04D3.t3 R04E5.9 R04F11.2 R04F11.5 R05D7.2 R05F9.14 R05G6.4 R05G6.5 R05H5.3 R06A10.4 R06C1.10 R06C1.4 R06C1.8 R06F6.12 R07E4.3 R07E4.5 R07E5.16 R07E5.7 R08D7.4 R08D7.8 R08E3.3 R102.7 R106.6 R106.8
R107.5 R10D12.13 R10E11.10 R10E4.1 R11.t1 R11.t2 R11.t3 R12B2.7 R12C12.13 R12C12.6 R12C12.8 R12E2.13 R12E2.18 R13A5.16 R13A5.7 R13G10.5 R144.16 R148.3 R151.1 R151.11 R151.12 R151.14 R160.11 R166.2 R186.3
R186.8 R53.11 R53.4 R53.9 rab-11.1 rab-18 rab-3 rab-5 rab-7 rabr-1 rack-1 rad-23 rad-51 rae-1 ragc-1 ran-1 ran-3 ran-4 ran-5 rbbp-5 rbc-2 rbd-1 rbf-1 rbg-1 rbg-2
rbg-3 rbm-12 rbm-25 rbm-28 rbm-3.1 rbm-3.2 rbm-39 rbm-5 rbm-7 rbr-2 rbx-1 rcat-1 rcor-1 rde-10 rde-2 rde-3 rde-4 rde-8 reps-1 rfc-2 rfc-4 rfl-1 rfp-1 rft-2 rga-4
rga-8 rheb-1 rib-2 ric-19 ric-3 ric-4 rict-1 rig-1 rme-4 rnf-1 rnf-121 rnh-2 rnp-2 rnp-6 rom-4 rom-5 romo-1 rpa-2 rpac-19 rpb-10 rpb-11 rpb-12 rpb-3 rpb-7 rpl-11.2
rpl-12 rpl-13 rpl-14 rpl-15 rpl-17 rpl-18 rpl-18A rpl-21 rpl-22 rpl-23 rpl-23A.2 rpl-24 rpl-27A rpl-28 rpl-29 rpl-3 rpl-30 rpl-31 rpl-32 rpl-35 rpl-35A rpl-36 rpl-36A rpl-37.1 rpl-37A
rpl-38 rpl-39 rpl-4 rpl-41.2 rpl-5 rpl-6 rpl-7 rpl-7A rpl-8 rpl-9 rplp-2.1 rpn-11 rpn-12 rpn-13 rpn-2 rpn-3 rpn-5 rpn-9 rpoa-12 rpr-1 rps-10 rps-11 rps-12 rps-13 rps-14
rps-15 rps-15A rps-17 rps-18 rps-19 rps-20 rps-21 rps-23 rps-24 rps-25 rps-26 rps-27 rps-27A rps-28 rps-29 rps-3 rps-3A rps-4 rps-5 rps-6 rps-8 rps-9 rpsa-1 rpt-1 rpt-2
rpt-4 rrf-2 rrsr-1 rsa-1 rsa-2 rsd-3 rsl-24D1 rsp-1 rsp-2 rsp-3 rsp-5 rsp-6 rsp-7 rsp-8 rsr-1 rsu-1 rtcb-1 rte-1 rtfo-1 ruvb-1 ruvb-2 sac-2 sam-4 sams-3 san-1
sap-140 sar-1 sars-2 sas-4 sas-5 sas-6 sax-1 sax-2 sax-7 sbt-1 scc-1 scc-2 sco-1 scpl-3 scpr-1 scyl-1 sdc-1 sdc-2 sde-2 sdha-1 sdz-1 sec-12 sec-15 sec-16A.2 sec-24.1
sec-3 sec-61.A sec-61.B sec-61.G seip-1 sel-10 sel-9 sep-1 serp-1.1 set-16 set-2 set-21 set-26 set-4 sftb-1 sftb-2 sftb-6 sfxn-1.2 sgt-1 simr-1 sip-1 sir-2.1 sir-2.2 ska-1 ska-3
skih-2 slc-25A42 slc-30A9 slc-36.1 sld-2 slmp-1 slr-2 slrp-1 sls-2.1 sls-2.13 sls-2.2 sls-2.4 sls-2.7 sls-2.8 sls-2.9 sluh-7 sly-1 sma-2 smap-1 smc-3 smc-4 smc-5 smcl-1 smg-2 smg-8
smgl-2 smo-1 smr-1 smrd-1 sms-2 smu-1 smu-2 smy-2 smy-4 sna-3 snb-1 snf-10 snf-11 snpc-3.4 snpn-1 snr-1 snr-2 snr-3 snr-4 snr-6 snrp-3 snrp-40.1 snt-2 snt-4 snu-13
snu-66 snx-13 sod-1 sod-4 sop-2 sop-3 sor-3 sorf-1 spas-1 spat-2 spc-1 spcs-2 spd-1 spd-2 spd-5 spds-1 spe-17 spe-39 spe-48 spg-7 spgt-1 spig-12 spig-16 spig-18 spin-4
spk-1 spn-4 spot-1 spr-2 spr-4 sqd-1 sqv-3 sqv-4 sqv-6 srd-4 srdf-3 sre-23 srh-16 srh-17 srh-2 srh-269 srh-76 srh-89 sri-5 srlf-7 srp-7 srpa-68 srpr-1.2 srpr-2.2 srr-10
ssb-1 ssup-72 sta-1 sta-2 stdh-4 sti-1 sto-4 str-176 strm-1 sucl-1 suco-1 sup-35 sup-39 sup-5 sup-6 sup-7 supr-1 sur-2 swp-1 sws-1 swsn-1 swsn-3 swsn-6 swsn-7 swt-4
syd-2 syf-2 syf-3 sym-3 sym-4 symk-1 sys-1 syx-5 szy-20 T01B4.7 T01B4.t1 T01B6.8 T01B6.9 T01H3.3 T02E1.2 T03E6.13 T03E6.t1 T03F7.10 T03F7.14 T03F7.8 T03G6.5 T03G6.6 T03G6.t1 T04A8.17 T04A8.8
T04C10.7 T04C10.8 T04C12.15 T04C12.18 T04C12.24 T04C12.27 T04C12.29 T04C4.3 T04D3.t4 T04F8.2 T05A12.3 T05A12.4 T05A6.13 T05A6.16 T05A6.19 T05B9.1 T06A4.7 T06C12.16 T06D8.11 T06D8.17 T06D8.9 T06E8.2 T06E8.4 T06G6.13 T06G6.15
T06H11.17 T06H11.18 T06H11.t2 T07A9.12 T07A9.15 T07E3.4 T07F10.3 T07H6.t2 T08B2.13 T08B2.t1 T08B6.64 T08G5.18 T08G5.3 T09A5.16 T09B4.8 T09F3.4 T10B10.11 T10B10.4 T10B5.13 T10B5.3 T10B5.4 T10B9.11 T10B9.12 T10D4.6 T10E9.2
T10E9.8 T11F1.10 T11F9.13 T11G6.5 T13C5.6 T14B4.17 T14B4.3 T14F9.13 T14F9.16 T14F9.19 T14F9.2 T14F9.20 T14F9.t1 T14G11.1 T14G8.3 T15B12.t1 T18D3.1 T18D3.9 T19A6.1 T19B4.8 T19C3.11 T19E7.26 T19H5.4 T20B5.2 T20B5.4
T20B5.5 T20D4.13 T20F10.2 T20F7.1 T20G5.16 T21B4.18 T21B4.19 T21B4.t1 T21G5.7 T22A3.11 T22A3.t1 T22C1.1 T22C1.12 T22F3.2 T22F3.t2 T23F11.10 T23F6.3 T23G11.11 T23G11.12 T23G4.127 T23H2.3 T23H4.t1 T24A11.7 T24A11.8 T24B8.12
T24B8.22 T24B8.7 T24D3.2 T24D8.14 T24G10.2 T24H10.1 T24H10.11 T24H7.6 T25C12.7 T26A5.10 T26A8.4 T26A8.6 T26C11.10 T26C11.4 T26C11.9 T26C11.t1 T26E3.4 T26G10.1 T26H10.5 T27A1.1 T27A3.12 T27A3.9 T27A8.8 T27D1.4 T27D12.10
T27D12.8 T27E9.2 T27F2.6 T28B11.1 T28B11.14 T28B11.17 T28B11.18 T28B4.14 T28B4.t1 T28B8.1 T28C12.10 T28D6.10 T28D6.13 T28D6.15 T28D6.6 T28F2.2 T28F4.1 T28H10.2 taf-10 taf-11.3 taf-12 taf-3 taf-4 taf-6.2 taf-7.2
taf-8 tag-123 tag-124 tag-280 tag-281 tag-294 tag-322 tag-340 tag-342 tag-353 tag-65 tag-72 tag-77 tasp-1 tatn-1 tba-2 tbb-1 tbc-1 tbc-14 tbc-18 tbc-6 tbcd-1 tbck-1 tbg-1 tcab-1
tcer-1 tdo-2 tdpt-1 teg-1 teg-4 tfg-1 tftc-1 tgs-1 thoc-3 thoc-5 thoc-7 thum-1 tiar-1 tiar-2 tif-1A tim-1 timm-17B.1 timm-23 tin-13 tin-9.1 tin-9.2 tipn-1 tir-1 tkt-1 tlp-1
tmbi-4 tmed-10 tmem-107 tnt-2 tofu-1 tomm-20 tomm-7 top-2 tos-1 tost-1 tpa-1 tpp-2 tra-4 tram-1 trap-1 trap-2 trap-3 tre-1 trm-1 trm-2A trpp-10 trpp-9 trr-1 try-3 try-5
tsn-1 tsp-21 tsr-2 ttb-1 ttc-36 ttc-37 ttc-4 ttc-5 ttc-7 ttll-4 ttr-27 tts-1 ttx-7 tub-2 tufm-1 tufm-2 twf-2 twk-43 twk-5 txdc-9 txt-14 tyr-3 uba-2 uba-5 ubc-12
ubc-18 ubc-25 ubc-3 ubc-6 ubc-7 ubc-9 ubh-4 ubl-5 ubq-2 ubql-1 ubr-4 ubr-5 ubxn-1 ubxn-2 ubxn-3 ucr-1 ucr-2.1 ucr-2.2 uev-1 ufbp-1 ufd-2 ufd-3 ufm-1 uggt-1 ugt-13
ugt-20 ugt-49 ugt-8 ugtp-1 umps-1 unc-108 unc-11 unc-112 unc-115 unc-14 unc-16 unc-23 unc-33 unc-36 unc-37 unc-40 unc-42 unc-50 unc-52 unc-59 unc-60 unc-69 unc-76 unc-80 unc-85
unc-87 unc-94 uncp-18 uri-1 urm-1 use-1 usip-1 usp-14 usp-3 usp-39 usp-4 usp-48 usp28 utp-20 vab-10 vars-1 vbh-1 VC5.2 vdac-1 VF15C11L.1 VF15C11L.2 VF23B12L.1 vha-1 vha-12 vha-13
vha-15 vha-16 vha-19 vha-8 vha-9 vhp-1 vig-1 vnut-1 vpr-1 vps-2 vps-20 vps-24 vps-25 vps-28 vps-32.1 vps-33.1 vps-33.2 vps-37 vps-4 vps-45 vps-51 vps-60 vps-72 vwa-8 W01A11.7
W01C8.13 W01C8.5 W01C9.6 W01D2.3 W01D2.7 W01D2.9 W01G7.4 W02B3.3 W02C12.4 W02D9.2 W02G9.7 W02G9.t2 W02H3.t1 W02H5.11 W02H5.17 W02H5.2 W03B1.9 W03C9.11 W03C9.5 W03C9.9 W03C9.t1 W03F8.4 W03F9.1 W03F9.2 W03G11.t1
W03H9.2 W04A8.1 W04A8.2 W04A8.6 W04B5.3 W04B5.5 W04C9.2 W04C9.4 W04C9.6 W04D12.2 W04D2.14 W04D2.4 W04D2.7 W05B2.8 W05B5.1 W05H12.4 W05H7.1 W05H9.4 W06A7.12 W06A7.8 W06B11.7 W06B11.9 W06D4.3 W06H8.12 W06H8.17
W06H8.5 W06H8.6 W07E6.5 W08E12.7 W08E3.4 W08G11.6 W09B6.4 W09C5.1 W09C5.12 W09D6.t1 W09D6.t2 W09G10.t1 W09G10.t2 W09G10.t3 wah-1 wapl-1 WBGene00010429 WBGene00017915 WBGene00017953 WBGene00021803 WBGene00195249 wbp-4 wdr-23 wdr-46 wdr-5.3
wdr-60 wee-1.3 wht-3 wip-1 wrb-1 wrm-1 wrt-3 wshc-2 wshc-4 wts-1 wve-1 wwp-1 xbp-1 xnd-1 xpa-1 xpo-2 xpo-3 xpo-7 xrep-4 Y104H12A.t1 Y104H12D.2 Y105C5A.1268 Y105C5A.1272 Y105E8A.20 Y106G6D.5
Y106G6E.7 Y106G6H.16 Y110A7A.24 Y111B2A.12 Y111B2A.25 Y111B2A.34 Y116A8C.9 Y119C1A.1 Y119D3B.12 Y11D7A.10 Y11D7A.3 Y15E3A.11 Y15E3A.13 Y15E3A.8 Y17G7B.18 Y17G7B.25 Y17G9B.5 Y18D10A.3 Y18D10A.4 Y22D7AL.10 Y23H5B.10 Y23H5B.7 Y24D9A.10 Y24D9A.9 Y24F12A.1
Y25C1A.8 Y32B12B.2 Y32B12B.4 Y32G9A.13 Y32G9A.2 Y34B4A.15 Y34B4A.2 Y34B4A.7 Y34D9A.3 Y34D9A.8 Y37A1B.330 Y37A1B.331 Y37A1B.332 Y37A1B.333 Y37A1B.336 Y37A1B.337 Y37A1B.t1 Y37B11A.3 Y37E11AL.3 Y37E11AM.2 Y37E11C.3 Y37E3.20 Y37E3.21 Y37E3.22 Y37E3.27
Y37E3.29 Y38A10A.10 Y38A10A.8 Y38E10A.22 Y38E10A.24 Y38E10A.t1 Y38F2AR.14 Y38F2AR.16 Y38H8A.10 Y39A1A.10 Y39A1A.21 Y39A1A.22 Y39A1A.28 Y39B6A.13 Y39B6A.3 Y39B6A.34 Y39B6A.37 Y39B6A.43 Y39B6A.70 Y39B6A.74 Y39B6A.t9 Y39E4B.10 Y39E4B.6 Y39G10AR.11 Y39G8B.2
Y41C4A.11 Y41C4A.23 Y41C4A.9 Y41D4A.4 Y41D4A.6 Y41D4B.4 Y41E3.1 Y41E3.459 Y41E3.7 Y43F4A.5 Y43F4A.6 Y43F4A.t2 Y43F8B.2 Y43F8C.22 Y43F8C.t6 Y45F10D.7 Y45G12B.2 Y46E12BL.2 Y46G5A.18 Y46G5A.40 Y47D3A.1 Y47D3A.14 Y47G6A.14 Y47G6A.3 Y47H9C.14
Y47H9C.8 Y48A6B.3 Y48A6C.4 Y48B6A.21 Y48C3A.20 Y48C3A.25 Y48G8AL.17 Y48G8AL.18 Y48G8AL.19 Y49A10A.2 Y49E10.16 Y49F6B.2 Y49F6B.8 Y49G5B.1 Y49G5B.6 Y4C6B.3 Y4C6B.t1 Y50D4A.1 Y50D4A.4 Y50D4A.5 Y50D4C.5 Y51A2D.28 Y51H4A.939 Y51H7C.7 Y52B11A.3
Y53C12B.1 Y53F4B.11 Y53F4B.45 Y53F4B.47 Y53F4B.48 Y53F4B.9 Y53G8AM.8 Y54E10A.10 Y54E10BR.2 Y54F10BM.9 Y54G11A.17 Y54G11A.2 Y54G11A.7 Y55B1AR.2 Y55D9A.2 Y55F3AM.13 Y55F3AR.2 Y55F3BR.1 Y55F3BR.15 Y55F3BR.16 Y55F3BR.17 Y55F3BR.19 Y55F3BR.6 Y55F3BR.9 Y55F3BR.t1
Y56A3A.33 Y57A10A.38 Y57E12AL.1 Y57E12AL.6 Y57G11C.1135 Y57G11C.1146 Y57G11C.22 Y57G11C.3 Y57G11C.5 Y58A7A.5 Y59A8B.12 Y59A8B.24 Y59A8B.37 Y59C2A.2 Y59C2A.3 Y59E1B.5 Y59E1B.t2 Y59E9AL.36 Y5F2A.3 Y61A9LA.10 Y62E10A.20 Y62F5A.12 Y65B4A.8 Y65B4BR.10 Y66D12A.10
Y67A10A.14 Y67D2.2 Y67D2.5 Y67D8A.6 Y67D8A.7 Y67D8C.16 Y67H2A.2 Y69A2AR.18 Y69A2AR.39 Y69A2AR.41 Y69A2AR.t2 Y69E1A.15 Y71A12B.30 Y71A12B.31 Y71F9AL.21 Y71F9AM.7 Y71G12A.4 Y71G12B.30 Y71G12B.35 Y71H2AM.20 Y71H2AM.6 Y71H2B.8 Y71H9A.7 Y71H9A.8 Y71H9A.9
Y73B6BL.282 Y73B6BL.284 Y73B6BL.29 Y73C8B.2 Y73E7A.1 Y73F8A.1160 Y74C9A.6 Y75B12B.11 Y75B12B.12 Y75B12B.16 Y75B8A.18 Y75B8A.19 Y75B8A.23 Y75B8A.31 Y75B8A.7 Y77E11A.7 Y7A9D.62 Y7A9D.63 Y7A9D.65 Y7A9D.66 Y7A9D.t2 Y7A9D.t3 Y81G3A.1 Y82E9BR.19 Y82E9BR.27
Y82E9BR.3 Y82E9BR.30 Y82E9BR.t1 Y87G2A.1 Y87G2A.16 Y87G2A.18 Y92H12BR.2 Y92H12BR.3 Y94H6A.3 Y94H6A.5 Y95B8A.6 Y97E10AL.4 Y97E10AR.1 Y97E10C.1 yju-2 zak-1 ZC13.1 ZC190.14 ZC21.10 ZC21.8 ZC328.5 ZC412.12 ZC412.5 ZC412.t1 ZC443.3
ZC443.8 ZC449.10 ZC449.t1 ZC455.t1 ZC477.3 ZC506.1 zfp-1 zfp-3 zfr-1 zip-1 zip-2 zip-4 zipt-1 zipt-11 zipt-9 ZK1010.10 ZK1127.5 ZK1290.22 ZK1290.5 ZK1321.4 ZK154.4 ZK154.5 ZK20.10 ZK20.8 ZK20.9
ZK265.10 ZK265.11 ZK287.12 ZK418.5 ZK484.6 ZK484.9 ZK512.15 ZK524.4 ZK546.18 ZK563.8 ZK563.t1 ZK593.13 ZK593.14 ZK6.8 ZK617.11 ZK617.8 ZK632.9 ZK643.2 ZK643.5 ZK643.9 ZK678.t1 ZK688.10 ZK688.5 ZK697.16 ZK783.8
ZK783.t1 ZK792.10 ZK795.2 ZK795.3 ZK816.3 ZK816.8 ZK816.9 ZK829.13 ZK829.7 ZK858.6 ZK899.10 ZK899.9 ZK899.t1 ZK970.10 ZK970.11 ZK973.8 ZK994.7 ZK994.t2 zoo-1 ztf-17 ztf-3 ztf-7 zwl-1 zyg-1 zyg-11
zyg-8

Factor: tbx-2 (T-box protein 2)
